protein-RNA complex assembly
Bos taurus, Gene Ontology annotations

The aggregation, arrangement and bonding together of proteins and RNA molecules to form a ribonucleoprotein complex.

Identifier: GO:0022618
Synonyms: ribonucleoprotein complex assembly; RNA-protein complex assembly; RNP complex assembly
Parent terms: is a protein-containing complex assembly; is a protein-RNA complex organization; part of ribonucleoprotein complex biogenesis
Child terms with annotated genes: ribosomal large subunit assembly (25); ribosomal small subunit assembly (14); spliceosomal complex assembly (35); mRNA branch site recognition (2); generation of catalytic spliceosome for first transesterification step (1); generation of catalytic spliceosome for second transesterification step (2); formation of quadruple SL/U4/U5/U6 snRNP (12); spliceosomal snRNP assembly (46); spliceosome conformational change to release U4 (or U4atac) and U1 (or U11) (1); spliceosomal conformational changes to generate catalytic conformation (4); small nucleolar ribonucleoprotein complex assembly (9); formation of translation preinitiation complex (5); formation of cytoplasmic translation initiation complex (14); mRNA splice site recognition (17); small-subunit processome assembly (2); RISC complex assembly (7); assembly of large subunit precursor of preribosome (1); telomerase holoenzyme complex assembly (1)
Aspect: biological process
Evidence codes: IEA electronic annotation; ISS sequence or structural similarity

Genes annotated directly (3):
- SHQ1 (SHQ1, H/ACA ribonucleoprotein assembly factor): involved in, ISS
- SNRPF (small nuclear ribonucleoprotein polypeptide F): involved in, IEA
- STRAP (serine/threonine kinase receptor associated protein): involved in, IEA

Further genes annotated to more specific terms (152):
A0A3Q1LNR2, A0A3Q1M0D1, A0AAA9TSS4, A0ABI0NQ32, ABT1, AGO2, AGO3, BOP1, Bos taurus (cattle) U1 spliceosomal RNA (ENSBTAG00000044742.2), Bos taurus (cattle) U1 spliceosomal RNA (ENSBTAG00000045364.2), Bos taurus (cattle) U1 spliceosomal RNA (ENSBTAG00000064858.1), Bos taurus (cattle) U4 spliceosomal RNA (ENSBTAG00000043625.2), Bos taurus (cattle) U4 spliceosomal RNA (ENSBTAG00000043625.3), Bos taurus (cattle) U4 spliceosomal RNA (ENSBTAG00000044452.3), Bos taurus (cattle) U4 spliceosomal RNA (ENSBTAG00000044452.4), Bos taurus (cattle) U4 spliceosomal RNA (ENSBTAG00000044700.2), Bos taurus (cattle) U4 spliceosomal RNA (ENSBTAG00000044700.3), BRIX1, CELF3, CLNS1A, CLP1, COIL, CRNKL1, DDX20, DDX39B,
DHX29, DHX30, DHX9, EIF2D, EIF2S2, EIF2S3, EIF3A, EIF3B, EIF3CL, EIF3D, EIF3E, EIF3F, EIF3G, EIF3H, EIF3I, EIF3J, EIF3K, EIF3L, EIF3M, EIF5, EIF6, ERAL1, F1ME11, F1MR01, FASTKD2,
G3MYE2, G3N1F5, GEMIN2, GEMIN4, GEMIN5, GEMIN6, GEMIN7, GEMIN8, GTPBP10, HTATSF1, ISY1, KHDC4, LOC107132556, LOC112441915, LOC112442108, LOC112442112, LOC112442478, LOC112442676, LOC112444378, LOC112445002, LOC112447595, LOC112448176, LOC112448641, LSM4, LUC7L,
LUC7L2, LUC7L3, MALSU1, MCAT, MDN1, METTL15, METTL17, MRM2, MRTO4, MTERF4, MTG1, MTG2, MTIF2, NAF1, NCBP1, NDUFAB1, NOA1A, NOL3, NOP2, NOP53, NOPCHAP1, NSUN4, NUFIP1, PIH1D1, PIH1D2,
PRMT5, PRMT7, PRP4K, PRPF18, PRPF19, PRPF3, PRPF31, PRPF6, PSIP1, PTGES3, PUF60, PWP2, RBFA, RBM5, RPF2, RPL10L, RPL5, RPS28, RPSA, RRP7, RRS1, RUVBL2, SCAF11, SETX, SF3A1,
SF3A2, SF3B1, SMN2, SNRNP200, SNRPB, SNRPC, SNRPD1, SNRPD2, SNRPD3, SNRPE, SNRPG, SRPK2, SRPK3, SRSF1, SRSF12, SRSF6, TAF9, TARBP2, TSN, TSNAX, TSSC4, TUFM, USP39, USP4, XRCC5,
YJU2, ZNHIT3
